GO term: cysteine-type deubiquitinase activity
Species: Nakaseomyces glabratus CBS 138
Database: Gene Ontology annotations
Description: An thiol-dependent isopeptidase activity that cleaves ubiquitin from a target protein to which it is conjugated.
Identifier: GO:0004843
Synonyms: thiol-dependent deubiquitinase; thiol-dependent ubiquitin-specific protease activity; thiol-dependent ubiquitinyl hydrolase activity
Parent terms: is a cysteine-type peptidase activity; is a deubiquitinase activity
Aspect: molecular function
Evidence codes: IEA electronic annotation

Genes annotated directly: enables, IEA (8):
CAGL0G02563g, CAGL0G09251g, CAGL0H03289g, CAGL0H05335g, CAGL0I05522g, CAGL0I06765g, CAGL0L01639g, CAGL0L09174g
